# epinephrine uptake

Organism: Mus musculus
Source: Gene Ontology annotations
Aspect: biological process
Evidence codes: IEA electronic annotation; ISO sequence orthology

The directed movement of epinephrine into a cell, typically presynaptic neurons or glial cells. Epinephrine is a hormone produced by the medulla of the adrenal glands that increases heart activity, improves the power and prolongs the action of muscles, and increases the rate and depth of breathing. It is synthesized by the methylation of norepinephrine.

Genes annotated directly (3):
- Slc22a1 (solute carrier family 22 (organic cation transporter), member 1): involved in, ISO; IEA
- Slc22a3 (solute carrier family 22 (organic cation transporter), member 3): involved in, IEA; ISO
- Slc29a4 (solute carrier family 29 (nucleoside transporters), member 4): involved in, IEA; ISO

Identifier: GO:0051625
Synonyms: adrenaline reuptake; adrenaline uptake; epinephrine import; epinephrine reuptake
Parent terms: is a transport
